negative regulation of microtubule depolymerization
Homo sapiens, miEAA, miRPathDB GO Biological process mature

microRNAs (4):
hsa-miR-27a-3p hsa-miR-135b-5p hsa-miR-210-3p hsa-miR-130a-3p
